Gene set: MESANGIAL CELL
Species: Homo sapiens
Database: Enrichr library TISSUES Curated 2025
Set type: genes or proteins expressed in a tissue or cell type
Resource: https://tissues.jensenlab.org/Search

Genes (22):
- OSTC (oligosaccharyltransferase complex non-catalytic subunit)
- ATP6AP2 (ATPase H+ transporting accessory protein 2)
- PGM1 (phosphoglucomutase 1)
- ARHGAP5 (Rho GTPase activating protein 5)
- SLCO3A1 (solute carrier organic anion transporter family member 3A1)
- SLC30A4 (solute carrier family 30 member 4)
- ZFHX4 (zinc finger homeobox 4)
- SERPINB7 (serpin family B member 7)
- PEAK1 (pseudopodium enriched atypical kinase 1)
- ELAPOR2 (endosome-lysosome associated apoptosis and autophagy regulator family member 2)
- DIAPH3 (diaphanous related formin 3)
- SLC16A4 (solute carrier family 16 member 4)
- TRIM46 (tripartite motif containing 46)
- MINDY4 (MINDY lysine 48 deubiquitinase 4)
- DOCK7 (dedicator of cytokinesis 7)
- WNT5A (Wnt family member 5A)
- WDR81 (WD repeat domain 81)
- NAA60 (N-alpha-acetyltransferase 60, NatF catalytic subunit)
- XRN1 (5'-3' exoribonuclease 1)
- PLAU (plasminogen activator, urokinase)
- P2RX5 (purinergic receptor P2X 5)
- ARHGEF10L (Rho guanine nucleotide exchange factor 10 like)
